NACC1 (Homo sapiens): relations recorded in MSigDB transcription factor motif sets

NACC1 has its expression controlled by EGR1; EGR2; EGR3; GTF3A; NR1H3; RXRB; SP1; SREBF1; TFAP2A; TFAP2C; TFCP2; TP53; ZEB1.